Compound: rimantadine
Species: Homo sapiens
Database: DSigDB
Evidence: text mining of abstracts

Genes named with it (1):
- ERBB2 (erb-b2 receptor tyrosine kinase 2): PMID 20210756, 23116793, 20816700, 21569672, 23375738, 22039289
